Transcription factor: STAT3 (signal transducer and activator of transcription 3)
Species: Homo sapiens
Database: TFLink, small-scale evidence

Targets (195):
- JUNB: chromatin immunoprecipitation assay, inferred by curator [FANTOM4_via_DoRothEA, GTRD, ReMap, TRRUST]; PMID 29126285, 17204573, 7898939, 8637711, 20211142, 27924024 and 1 more
- ESR2: chromatin immunoprecipitation assay, inferred by curator [GTRD, KEGG_via_DoRothEA, ReMap, TRRUST]; PMID 29126285, 27899662, 27924024, 29087512, 21546410
- ETV6: chromatin immunoprecipitation assay, inferred by curator [GTRD, ReMap, TRRUST]; PMID 29087512, 29126285, 27924024, 15229229
- LONP1: chromatin immunoprecipitation assay, inferred by curator [GTRD, ReMap, TFactS_via_DoRothea]; PMID 22761861, 15528381, 29126285, 27924024
- PROS1: chromatin immunoprecipitation assay, inferred by curator [GTRD, ReMap, TRRUST]; PMID 29087512, 29126285, 27924024, 16840717
- GAST: inferred by curator [TRRUST]; PMID 29087512, 20949125, 20568281
- FGL1: chromatin immunoprecipitation assay, inferred by curator [GTRD, TRRUST]; PMID 29087512, 27924024, 19304666
- SOCS3: chromatin immunoprecipitation assay, inferred by curator [GTRD, KEGG_via_DoRothEA, ReMap, TRED, TRRUST]; PMID 19332118, 29126285, 11788008, 27899662, 22179221, 23335796 and 5 more
- S100A11: chromatin immunoprecipitation assay, inferred by curator [GTRD, ReMap, TRRUST]; PMID 24376686, 29087512, 29126285, 27924024
- PTPN13: chromatin immunoprecipitation assay, inferred by curator [GTRD, IntAct_via_DoRothEA, ReMap, TRRUST]; PMID 29126285, 24191246, 24234451, 27924024, 29087512
- FGF1: chromatin immunoprecipitation assay, inferred by curator [GTRD, TRRUST]; PMID 29087512, 27924024, 14673954
- FSCN1: chromatin immunoprecipitation assay, inferred by curator [GTRD, IntAct_via_DoRothEA, ReMap]; PMID 29126285, 27924024, 24234451, 24527098
- VEGFA: chromatin immunoprecipitation assay, inferred by curator [GTRD, HTRI, IntAct_via_DoRothEA, KEGG_via_DoRothEA, ReMap, TFactS_via_DoRothea, TRED, TRRUST]; PMID 29126285, 21731766, 27899662, 22313388, 20043094, 27924024 and 27 more
- NOL3: chromatin immunoprecipitation assay, inferred by curator [GTRD, TRED]; PMID 27924024, 17202159
- CD46: chromatin immunoprecipitation assay, inferred by curator [GTRD, ReMap, TRRUST]; PMID 17699108, 29087512, 29126285, 27924024
- MMP1: chromatin immunoprecipitation assay, inferred by curator [GTRD, ReMap, TRRUST]; PMID 17460772, 29126285, 27924024, 21410405, 29087512, 16205632
- FOXP3: inferred by curator [IntAct_via_DoRothEA]; PMID 19124747, 24234451
- STK11: chromatin immunoprecipitation assay, inferred by curator [GTRD, ReMap, TRRUST]; PMID 24913037, 29087512, 29126285, 27924024
- CISH: chromatin immunoprecipitation assay, inferred by curator [GTRD, KEGG_via_DoRothEA, ReMap, TRRUST]; PMID 29126285, 27899662, 27924024, 29087512, 14630083
- IL21: inferred by curator [KEGG_via_DoRothEA, TRRUST]; PMID 29087512, 18209077, 27899662
- MAP2K5: chromatin immunoprecipitation assay, inferred by curator [GTRD, ReMap, TFactS_via_DoRothea]; PMID 22761861, 15378007, 29126285, 27924024
- BCL2L1 (BCL2 like 1): chromatin immunoprecipitation assay, inferred by curator [GTRD, KEGG_via_DoRothEA, ReMap, TFactS_via_DoRothea, TRED, TRRUST]; PMID 29126285, 15805299, 27899662, 21435102, 15469392, 15184887 and 15 more
- TLR2 (toll like receptor 2): chromatin immunoprecipitation assay, inferred by curator [ReMap, TRED]; PMID 29126285, 17202159
- LCAT: chromatin immunoprecipitation assay, inferred by curator [ReMap, TRRUST]; PMID 29087512, 29126285, 12032172
- ABCA1: chromatin immunoprecipitation assay, inferred by curator [GTRD, ReMap, TRRUST]; PMID 19783654, 29087512, 29126285, 27924024
- JUN (Jun proto-oncogene, AP-1 transcription factor subunit): chromatin immunoprecipitation assay, inferred by curator [GTRD, ReMap, TRED]; PMID 29126285, 27924024, 17202159
- IL10: chromatin immunoprecipitation assay, inferred by curator [GTRD, IntAct_via_DoRothEA, ORegAnno, ReMap, TRED, TRRUST]; PMID 18765795, 10903771, 29126285, 24234451, 12817009, 25202013 and 8 more
- NLK (nemo like kinase): chromatin immunoprecipitation assay, inferred by curator [GTRD, ReMap, TRRUST]; PMID 15764709, 29087512, 29126285, 27924024
- NOS2: inferred by curator [TRED]; PMID 17202159
- CDK4: chromatin immunoprecipitation assay, inferred by curator [GTRD, ReMap, TRRUST]; PMID 29087512, 22218594, 29126285, 27924024
- KRT17: chromatin immunoprecipitation assay, inferred by curator [GTRD, ReMap, TRRUST]; PMID 29126285, 29087512, 21796151, 27924024
- F2R: chromatin immunoprecipitation assay, inferred by curator [GTRD, ReMap, TRRUST]; PMID 29087512, 29126285, 27924024, 23504318
- PSMB5: chromatin immunoprecipitation assay, inferred by curator [GTRD, ReMap, TRRUST]; PMID 27924024, 29087512, 29126285, 24627483
- CX3CL1: chromatin immunoprecipitation assay, inferred by curator [GTRD, IntAct_via_DoRothEA]; PMID 25040843, 27924024, 24234451
- PRDM1 (PR/SET domain 1): chromatin immunoprecipitation assay, inferred by curator [GTRD, ReMap, TRRUST]; PMID 1702555, 29126285, 12953803, 27924024, 29087512
- IFNAR1: chromatin immunoprecipitation assay, inferred by curator [GTRD, TRRUST]; PMID 29087512, 27924024, 18550668
- MMP10: inferred by curator [TRRUST]; PMID 29087512, 16205632
- S100A9: chromatin immunoprecipitation assay, inferred by curator [GTRD, IntAct_via_DoRothEA, ReMap]; PMID 22962574, 29126285, 27924024, 24234451
- SOCS1: chromatin immunoprecipitation assay, inferred by curator [GTRD, KEGG_via_DoRothEA, ReMap, TRED, TRRUST]; PMID 29126285, 20003295, 27899662, 27924024, 17202159, 20357037 and 2 more
- SPIDR: chromatin immunoprecipitation assay, inferred by curator [GTRD, ReMap, TRED]; PMID 29126285, 27924024, 17202159
- IKBKE: chromatin immunoprecipitation assay, inferred by curator [GTRD, ReMap, TRRUST]; PMID 22330135, 29087512, 29126285, 27924024
- TP53: chromatin immunoprecipitation assay, inferred by curator [FANTOM4_via_DoRothEA, GTRD, ReMap, TRRUST]; PMID 29126285, 20211142, 20043094, 27924024, 11809683, 29087512 and 1 more
- FLT3 (fms related receptor tyrosine kinase 3): chromatin immunoprecipitation assay, inferred by curator [ReMap, TRRUST]; PMID 29087512, 29126285, 16418395
- EIF6: affinity technology, chromatin immunoprecipitation assay, electrophoretic mobility shift assay, inferred by curator [GTRD, HTRI]; PMID 15451439, 27924024, 22900683
- NOX5: chromatin immunoprecipitation assay, inferred by curator [GTRD, IntAct_via_DoRothEA, ReMap, TRRUST]; PMID 29126285, 24234451, 27924024, 29087512, 22348975
- NOX1: inferred by curator [TRRUST]; PMID 29087512, 19834108
- IL1RN: chromatin immunoprecipitation assay, inferred by curator [GTRD, ReMap, TRRUST]; PMID 20032313, 29087512, 29126285, 27924024
- TIMP1: chromatin immunoprecipitation assay, inferred by curator [GTRD, ReMap, TRED, TRRUST]; PMID 15161657, 15920698, 29126285, 11918744, 27924024, 17202159 and 1 more
- TYK2: chromatin immunoprecipitation assay, inferred by curator [GTRD, ReMap, TRRUST]; PMID 29087512, 29126285, 27924024, 18550668
- MMP9: chromatin immunoprecipitation assay, inferred by curator [GTRD, ReMap, TRRUST]; PMID 27924024, 29087512, 29126285, 20067773
- NME1: chromatin immunoprecipitation assay, inferred by curator [GTRD, ReMap, TRRUST]; PMID 27924024, 29087512, 29126285, 23583378
- EGFR: chromatin immunoprecipitation assay, inferred by curator [GTRD, ReMap, TRRUST]; PMID 29126285, 23504318, 27924024, 29087512, 21590492
- HMOX1: chromatin immunoprecipitation assay, inferred by curator [GTRD, TRED, TRRUST]; PMID 17202159, 29087512, 27924024, 19129475
- HSP90AB1: chromatin immunoprecipitation assay, inferred by curator [GTRD, TRED]; PMID 27924024, 17202159
- MUC5B: chromatin immunoprecipitation assay, inferred by curator [GTRD, TRRUST]; PMID 29087512, 27924024, 15485908
- RORA: chromatin immunoprecipitation assay, inferred by curator [GTRD, TRED]; PMID 27924024, 17202159
- CFB (complement factor B): chromatin immunoprecipitation assay, inferred by curator [GTRD, ReMap, TRRUST]; PMID 22169226, 29087512, 29126285, 27924024
- USP7 (ubiquitin specific peptidase 7): chromatin immunoprecipitation assay, inferred by curator [GTRD, IntAct_via_DoRothEA, TRRUST]; PMID 22750444, 29087512, 27924024, 24234451
- DNMT1: chromatin immunoprecipitation assay, inferred by curator [GTRD, ReMap, TRRUST]; PMID 21944426, 29126285, 23604529, 19887607, 27924024, 29087512 and 1 more
- OXTR: chromatin immunoprecipitation assay, inferred by curator [GTRD, ReMap, TRED]; PMID 29126285, 27924024, 17202159
- FAAH: chromatin immunoprecipitation assay, inferred by curator [GTRD, ReMap, TRRUST]; PMID 29126285, 29087512, 12556536, 27924024
- LBP: chromatin immunoprecipitation assay, electrophoretic mobility shift assay, inferred by curator [GTRD, HTRI, TRED]; PMID 8668165, 17202159, 27924024, 22900683
- RNLS: chromatin immunoprecipitation assay, inferred by curator [GTRD, IntAct_via_DoRothEA, ORegAnno]; PMID 24234451, 25295465, 27924024, 26578589
- SALL4: chromatin immunoprecipitation assay, inferred by curator [GTRD, ReMap, TRRUST]; PMID 27924024, 29087512, 29126285, 19151334
- CCND3: chromatin immunoprecipitation assay, inferred by curator [GTRD, KEGG_via_DoRothEA, ReMap, TRED, TRRUST]; PMID 29126285, 27899662, 15184887, 27924024, 17202159, 29087512
- IRF9: chromatin immunoprecipitation assay, inferred by curator [GTRD, IntAct_via_DoRothEA, ReMap]; PMID 27924024, 29126285, 17182572, 24234451
- AKAP12: chromatin immunoprecipitation assay, inferred by curator [GTRD, TRRUST]; PMID 27924024, 29087512, 22584896
- UCP2: chromatin immunoprecipitation assay, inferred by curator [GTRD, ReMap, TRRUST]; PMID 29087512, 21344490, 29126285, 27924024
- IFITM3: chromatin immunoprecipitation assay, inferred by curator [GTRD, IntAct_via_DoRothEA]; PMID 27924024, 17182572, 24234451
- FCGR1A: inferred by curator [TRED]; PMID 17202159
- BIRC5: chromatin immunoprecipitation assay, electrophoretic mobility shift assay, inferred by curator [GTRD, HTRI, IntAct_via_DoRothEA, ReMap, TFactS_via_DoRothea, TRED, TRRUST]; PMID 20826784, 19284568, 16651438, 29126285, 17880940, 24234451 and 12 more
- MDC1 (mediator of DNA damage checkpoint 1): chromatin immunoprecipitation assay, inferred by curator [GTRD, TRRUST]; PMID 20804538, 29087512, 27924024
- FA2H: chromatin immunoprecipitation assay, inferred by curator [ReMap, TRRUST]; PMID 29126285, 29087512, 12556536
- MUC4: inferred by curator [TRED, TRRUST]; PMID 17202159, 18573283, 29087512, 15485908
- PTTG1IP: chromatin immunoprecipitation assay, inferred by curator [GTRD, ReMap, TRED]; PMID 29126285, 27924024, 17202159
- LTBP1: chromatin immunoprecipitation assay, inferred by curator [GTRD, ReMap, TRRUST]; PMID 27924024, 29087512, 29126285, 22814105
- HP: chromatin immunoprecipitation assay, inferred by curator [GTRD, ReMap, TRRUST]; PMID 29126285, 29087512, 17645497, 27924024
- VIP: inferred by curator [TFactS_via_DoRothea, TRED]; PMID 7713908, 11259431, 9642274, 22761861, 17202159
- IL6: chromatin immunoprecipitation assay, inferred by curator [GTRD, TRED, TRRUST]; PMID 22363173, 18765795, 22105366, 20930550, 22927445, 10391682 and 5 more
- TP63 (tumor protein p63): chromatin immunoprecipitation assay, inferred by curator [GTRD, ReMap, TRRUST]; PMID 18198175, 29087512, 29126285, 27924024
- IGF1 (insulin like growth factor 1): chromatin immunoprecipitation assay, inferred by curator [GTRD, TRED]; PMID 27924024, 17202159
- OAS1: chromatin immunoprecipitation assay, inferred by curator [GTRD, ReMap, TRRUST]; PMID 29087512, 29126285, 27924024, 18550668
- LGALS3BP: chromatin immunoprecipitation assay, inferred by curator [GTRD, ReMap, TRRUST]; PMID 29087512, 29126285, 27924024, 18594176
- MCL1: chromatin immunoprecipitation assay, inferred by curator [GTRD, KEGG_via_DoRothEA, ReMap, TFactS_via_DoRothea, TRED, TRRUST]; PMID 29126285, 15805299, 27899662, 22313388, 16048438, 15469392 and 13 more
- PHB1: chromatin immunoprecipitation assay, inferred by curator [GTRD, ReMap, TRRUST]; PMID 29087512, 29126285, 27924024, 17324931
- B3GAT3: chromatin immunoprecipitation assay, inferred by curator [GTRD, ReMap, TRED]; PMID 29126285, 27924024, 17202159
- CD274 (CD274 molecule): chromatin immunoprecipitation assay, electrophoretic mobility shift assay, inferred by curator [GTRD, HTRI, ReMap]; PMID 19088198, 27924024, 29126285, 22900683
- CSRP1: chromatin immunoprecipitation assay, inferred by curator [GTRD, TRED, TRRUST]; PMID 18292576, 27924024, 8621622, 17202159, 29087512
- OPRM1: chromatin immunoprecipitation assay, inferred by curator [GTRD, TRRUST]; PMID 27924024, 29087512, 15448191
- PRF1: chromatin immunoprecipitation assay, inferred by curator [GTRD, ReMap, TFactS_via_DoRothea, TRED]; PMID 29126285, 22761861, 27924024, 17202159, 10072525
- PTGS2: chromatin immunoprecipitation assay, inferred by curator [GTRD, ReMap, TRRUST]; PMID 29126285, 21172343, 27924024, 20145033, 29087512
- CCND2: chromatin immunoprecipitation assay, inferred by curator [GTRD, KEGG_via_DoRothEA, ReMap, TRRUST]; PMID 29126285, 27899662, 27924024, 29087512, 12147685
- A2M: chromatin immunoprecipitation assay, inferred by curator [GTRD, ReMap, TFactS_via_DoRothea, TRED, TRRUST]; PMID 29126285, 22761861, 27924024, 17202159, 29087512, 11466367
- EPAS1: chromatin immunoprecipitation assay, inferred by curator [GTRD, ReMap, TRRUST]; PMID 23991099, 29087512, 29126285, 27924024
- FGA: inferred by curator [TFactS_via_DoRothea]; PMID 22761861, 16524883
- TERT: inferred by curator [TRRUST]; PMID 20171193, 23158658, 29087512
- PTPN6: chromatin immunoprecipitation assay, inferred by curator [GTRD, ReMap, TRRUST]; PMID 29126285, 15870198, 27924024, 16825495, 21792937, 29087512 and 1 more
- FAS: chromatin immunoprecipitation assay, inferred by curator [GTRD, ReMap, TRED, TRRUST]; PMID 15223310, 29126285, 22313388, 27924024, 16651438, 17202159 and 1 more
- FGF2: inferred by curator [TRRUST]; PMID 16540670, 23086340, 29087512, 21418908
- DIRAS3: inferred by curator [TRRUST]; PMID 23604529, 29087512
- CHI3L1: chromatin immunoprecipitation assay, inferred by curator [GTRD, ReMap, TRRUST]; PMID 29087512, 29126285, 27924024, 21953450
- TNFRSF8: chromatin immunoprecipitation assay, inferred by curator [GTRD, TRED]; PMID 27924024, 17202159
- CDKN1B: chromatin immunoprecipitation assay, inferred by curator [GTRD, ReMap, TRRUST]; PMID 18320073, 29087512, 29126285, 27924024
- MMP7: inferred by curator [TRRUST]; PMID 20939893, 29087512, 18411043
- NOX4: inferred by curator [TRRUST]; PMID 29087512, 19834108
- ROR1: chromatin immunoprecipitation assay, inferred by curator [GTRD, IntAct_via_DoRothEA, ReMap, TRRUST]; PMID 29126285, 24234451, 20686606, 27924024, 29087512
- MICA: inferred by curator [TRRUST]; PMID 29087512, 21257710, 23686482
- VDR: chromatin immunoprecipitation assay, inferred by curator [GTRD, ReMap, TRRUST]; PMID 23424038, 29087512, 29126285, 27924024
- CDH1 (cadherin 1): chromatin immunoprecipitation assay, inferred by curator [GTRD, ReMap, TRRUST]; PMID 29126285, 18320073, 27924024, 22205702, 29087512
- GFAP: chromatin immunoprecipitation assay, inferred by curator [GTRD, KEGG_via_DoRothEA, ReMap, TRRUST]; PMID 21833841, 29126285, 27899662, 11740937, 27924024, 29087512
- TWIST1: chromatin immunoprecipitation assay, inferred by curator [GTRD, ReMap, TRRUST]; PMID 29126285, 17909010, 27924024, 23623921, 29087512
- HAMP: chromatin immunoprecipitation assay, inferred by curator [GTRD, ReMap, TFactS_via_DoRothea, TRRUST]; PMID 29126285, 16835372, 22761861, 27924024, 18671304, 16946298 and 1 more
- MYD88: chromatin immunoprecipitation assay, inferred by curator [GTRD, ReMap, TFactS_via_DoRothea, TRRUST]; PMID 29126285, 22761861, 27924024, 12244150, 29087512, 7567467
- IFNG: inferred by curator [TRRUST]; PMID 29087512, 18616672
- IFI16 (interferon gamma inducible protein 16): chromatin immunoprecipitation assay, inferred by curator [GTRD, IntAct_via_DoRothEA, ReMap]; PMID 27924024, 29126285, 17182572, 24234451
- AHSP: inferred by curator [IntAct_via_DoRothEA]; PMID 24234451, 24740453
- REG1A: inferred by curator [IntAct_via_DoRothEA, TRED]; PMID 25767811, 17202159, 24234451
- CYP19A1: chromatin immunoprecipitation assay, inferred by curator [GTRD, TRED, TRRUST]; PMID 17202159, 27924024, 29087512, 15072557
- CCL11 (C-C motif chemokine ligand 11): inferred by curator [TRRUST]; PMID 20169197, 29087512, 19265112
- BMF: chromatin immunoprecipitation assay, inferred by curator [GTRD, IntAct_via_DoRothEA, ReMap]; PMID 27924024, 29126285, 25321483, 24234451
- AGT: chromatin immunoprecipitation assay, inferred by curator [GTRD, IntAct_via_DoRothEA, ReMap]; PMID 29126285, 27924024, 24234451, 17475670
- CCN1: chromatin immunoprecipitation assay, inferred by curator [GTRD, ReMap, TRRUST]; PMID 22401280, 29087512, 29126285, 27924024
- COPS5: chromatin immunoprecipitation assay, inferred by curator [GTRD, IntAct_via_DoRothEA, TRRUST]; PMID 21689417, 29087512, 27924024, 24234451
- LEP: chromatin immunoprecipitation assay, inferred by curator [ReMap, TRRUST]; PMID 19492417, 29087512, 29126285, 18242580
- NR2C2: chromatin immunoprecipitation assay, inferred by curator [GTRD, ReMap, TRRUST]; PMID 15764709, 29087512, 29126285, 27924024
- BCL6: chromatin immunoprecipitation assay, inferred by curator [GTRD, ReMap, TRRUST]; PMID 29126285, 23716595, 17951530, 20228272, 27924024, 29087512
- ESR1: chromatin immunoprecipitation assay, inferred by curator [GTRD, HTRI, KEGG_via_DoRothEA]; PMID 27924024, 22900683, 21546410, 27899662
- IL6ST: chromatin immunoprecipitation assay, inferred by curator [GTRD, ReMap, TFactS_via_DoRothea, TRED]; PMID 29126285, 9169475, 22761861, 27924024, 17202159
- CD40: chromatin immunoprecipitation assay, inferred by curator [GTRD, ReMap, TRED]; PMID 29126285, 27924024, 17202159
- TRH: inferred by curator [TRED, TRRUST]; PMID 11134186, 17202159, 29087512
- CCL2: chromatin immunoprecipitation assay, inferred by curator [GTRD, TFactS_via_DoRothea, TRED, TRRUST]; PMID 22761861, 29087512, 27924024, 17202159, 12488502, 24429361
- MMP3: chromatin immunoprecipitation assay, inferred by curator [GTRD, IntAct_via_DoRothEA, ReMap, TRRUST]; PMID 17460772, 29126285, 24234451, 23967200, 27924024, 29087512
- STS: inferred by curator [TRRUST]; PMID 21331591, 29087512
- IL2: inferred by curator [TRRUST]; PMID 29087512, 18550668
- ICAM1: chromatin immunoprecipitation assay, inferred by curator [GTRD, ReMap, TRRUST]; PMID 29126285, 23690481, 27924024, 8675499, 29087512
- SHH: inferred by curator [TRRUST]; PMID 29087512, 22554932
- CFLAR: chromatin immunoprecipitation assay, inferred by curator [GTRD, TRRUST]; PMID 29087512, 27924024, 18222423
- MMP14: chromatin immunoprecipitation assay, inferred by curator [GTRD, TRRUST]; PMID 29087512, 27924024, 14673954
- NNMT: chromatin immunoprecipitation assay, inferred by curator [GTRD, TFactS_via_DoRothea]; PMID 22761861, 27924024, 17922140
- HSPA4: chromatin immunoprecipitation assay, inferred by curator [GTRD, ReMap, TRRUST]; PMID 29087512, 29126285, 27924024, 19754877
- CCN2: chromatin immunoprecipitation assay, inferred by curator [GTRD, ReMap, TRRUST]; PMID 29126285, 29087512, 21245987, 27924024
- PGF: chromatin immunoprecipitation assay, inferred by curator [GTRD, KEGG_via_DoRothEA, ReMap, TRRUST]; PMID 29126285, 27899662, 23042533, 27924024, 29087512
- FZR1: chromatin immunoprecipitation assay, inferred by curator [GTRD, ReMap, TRRUST]; PMID 29126285, 18320073, 27924024, 22205702, 29087512
- VEGFB: chromatin immunoprecipitation assay, inferred by curator [KEGG_via_DoRothEA, ReMap, TRRUST]; PMID 29126285, 21731766, 27899662, 16899623, 29087512
- TIMP3 (TIMP metallopeptidase inhibitor 3): chromatin immunoprecipitation assay, inferred by curator [ReMap, TRED]; PMID 29126285, 17202159
- MUC1: chromatin immunoprecipitation assay, inferred by curator [GTRD, ReMap, TFactS_via_DoRothea, TRED, TRRUST]; PMID 11084045, 29126285, 19578748, 22761861, 27924024, 17151127 and 3 more
- MYC: chromatin immunoprecipitation assay, inferred by curator [FANTOM4_via_DoRothEA, GTRD, IntAct_via_DoRothEA, KEGG_via_DoRothEA, ReMap, TFactS_via_DoRothea, TRED, TRRUST]; PMID 29126285, 27899662, 15469392, 22317895, 15184887, 16204065 and 15 more
- BCL2: chromatin immunoprecipitation assay, inferred by curator [GTRD, KEGG_via_DoRothEA, ReMap, TFactS_via_DoRothea, TRED, TRRUST]; PMID 29126285, 15805299, 27899662, 21435102, 22313388, 16048438 and 14 more
- PPARA: chromatin immunoprecipitation assay, inferred by curator [GTRD, ReMap, TRRUST]; PMID 24242046, 29087512, 29126285, 27924024
- FOS: chromatin immunoprecipitation assay, inferred by curator [FANTOM4_via_DoRothEA, GTRD, ReMap, TFactS_via_DoRothea, TRED, TRRUST]; PMID 8683106, 29126285, 16293640, 9572990, 12242287, 17204573 and 8 more
- JAK3: chromatin immunoprecipitation assay, inferred by curator [GTRD, ReMap, TRED]; PMID 29126285, 27924024, 17202159
- PIAS3: chromatin immunoprecipitation assay, inferred by curator [GTRD, TRRUST]; PMID 29087512, 27924024, 14630083
- NANOG (Nanog homeobox): inferred by curator [TRRUST]; PMID 29087512, 21689689
- SOS1 (SOS Ras/Rac guanine nucleotide exchange factor 1): chromatin immunoprecipitation assay, inferred by curator [GTRD, ReMap, TRED]; PMID 29126285, 27924024, 17202159
- TGFB1: chromatin immunoprecipitation assay, inferred by curator [GTRD, ReMap, TRRUST]; PMID 29126285, 29087512, 16474852, 27924024
- EXOC3: chromatin immunoprecipitation assay, inferred by curator [GTRD, ReMap, TRED]; PMID 29126285, 27924024, 17202159
- MAFB: chromatin immunoprecipitation assay, inferred by curator [GTRD, IntAct_via_DoRothEA, ReMap]; PMID 29126285, 27924024, 24234451, 24472656
- PAX3: chromatin immunoprecipitation assay, inferred by curator [ReMap, TRRUST]; PMID 29087512, 29126285, 19074888
- MMP2: chromatin immunoprecipitation assay, inferred by curator [GTRD, TRRUST]; PMID 19284568, 20069389, 16540670, 27924024, 17533737, 29087512
- CEBPB: chromatin immunoprecipitation assay, inferred by curator [ReMap, TRED]; PMID 29126285, 17202159
- CENPX: chromatin immunoprecipitation assay, inferred by curator [GTRD, TRED]; PMID 27924024, 17202159
- PTEN: chromatin immunoprecipitation assay, inferred by curator [GTRD, ReMap, TRRUST]; PMID 22055460, 29087512, 29126285, 27924024
- SAA1: chromatin immunoprecipitation assay, inferred by curator [GTRD, ReMap, TFactS_via_DoRothea, TRRUST]; PMID 29126285, 14733913, 16236134, 22761861, 27924024, 23391827 and 1 more
- JAK2: chromatin immunoprecipitation assay, inferred by curator [GTRD, TRRUST]; PMID 17151100, 19783654, 29087512, 27924024
- CRP: chromatin immunoprecipitation assay, inferred by curator [HTRI, TRRUST]; PMID 18292576, 18684932, 20978825, 12667216, 29087512, 22900683 and 1 more
- STAT1: chromatin immunoprecipitation assay, inferred by curator [GTRD, ReMap, TRRUST]; PMID 29126285, 29087512, 22693070, 27924024
- HIF1A: chromatin immunoprecipitation assay, inferred by curator [GTRD, KEGG_via_DoRothEA, ReMap, TRRUST]; PMID 17597020, 29126285, 27899662, 18644974, 19265129, 27924024 and 2 more
- HSPB1: chromatin immunoprecipitation assay, inferred by curator [GTRD, ReMap, TRRUST]; PMID 29087512, 29126285, 27924024, 14715258
- PIM1: chromatin immunoprecipitation assay, inferred by curator [GTRD, KEGG_via_DoRothEA, ReMap, TRED, TRRUST]; PMID 29126285, 22273698, 27899662, 27924024, 10068671, 17202159 and 1 more
- NOS3: chromatin immunoprecipitation assay, electrophoretic mobility shift assay, inferred by curator [GTRD, HTRI]; PMID 16887796, 27924024, 22900683
- S1PR1: chromatin immunoprecipitation assay, inferred by curator [GTRD, ReMap, TRRUST]; PMID 21102457, 29087512, 29126285, 27924024
- FGG: inferred by curator [TRRUST]; PMID 11460505, 29087512
- GREB1: chromatin immunoprecipitation assay, inferred by curator [GTRD, ReMap, TRRUST]; PMID 27924024, 29087512, 29126285, 23056300
- IRF1: chromatin immunoprecipitation assay, inferred by curator [FANTOM4_via_DoRothEA, GTRD, IntAct_via_DoRothEA, KEGG_via_DoRothEA, ORegAnno, PAZAR, ReMap, TFactS_via_DoRothea, TRED, TRRUST]; PMID 8168491, 29126285, 24234451, 27899662, 26578589, 20211142 and 9 more
- ZNF823: chromatin immunoprecipitation assay, inferred by curator [GTRD, ReMap, TRRUST]; PMID 21606497, 29087512, 29126285, 27924024
- TWIST2: chromatin immunoprecipitation assay, inferred by curator [ReMap, TRRUST]; PMID 17909010, 29087512, 29126285
- CXCL8: chromatin immunoprecipitation assay, inferred by curator [GTRD, ReMap, TRRUST]; PMID 29087512, 29126285, 27924024, 17726017
- CDKN1A: chromatin immunoprecipitation assay, inferred by curator [GTRD, IntAct_via_DoRothEA, KEGG_via_DoRothEA, ReMap, TRED, TRRUST]; PMID 29126285, 24234451, 10023678, 23750211, 21184768, 20686606 and 8 more
- BIRC3: chromatin immunoprecipitation assay, inferred by curator [GTRD, ReMap, TFactS_via_DoRothea]; PMID 22761861, 16048438, 29126285, 27924024
- ZFP36: chromatin immunoprecipitation assay, inferred by curator [GTRD, ReMap, TRRUST]; PMID 21606497, 29087512, 29126285, 27924024
- POU2F1: chromatin immunoprecipitation assay, inferred by curator [GTRD, ReMap, TRRUST]; PMID 29126285, 29087512, 23172665, 27924024
- AR: chromatin immunoprecipitation assay, inferred by curator [ReMap, TRRUST]; PMID 29087512, 29126285, 23906537
- DDIT3: chromatin immunoprecipitation assay, inferred by curator [GTRD, ReMap, TRRUST]; PMID 23288901, 29087512, 29126285, 27924024
- KLF11: chromatin immunoprecipitation assay, electrophoretic mobility shift assay, inferred by curator [GTRD, HTRI, TRRUST]; PMID 29087512, 22900683, 18505768, 27924024
- TNFRSF10B: chromatin immunoprecipitation assay, inferred by curator [GTRD, ReMap, TRRUST]; PMID 27924024, 29087512, 29126285, 19351839
- IL2RA: chromatin immunoprecipitation assay, inferred by curator [GTRD, TFactS_via_DoRothea, TRED, TRRUST]; PMID 22761861, 27924024, 11368440, 10068671, 17202159, 29087512 and 1 more
- TNF: chromatin immunoprecipitation assay, inferred by curator [GTRD, TRED]; PMID 27924024, 17202159
- IL11: chromatin immunoprecipitation assay, inferred by curator [GTRD, TRRUST]; PMID 23224145, 29087512, 27924024
- BECN1: chromatin immunoprecipitation assay, inferred by curator [GTRD, IntAct_via_DoRothEA, ReMap]; PMID 24760274, 29126285, 27924024, 24234451
- OSM: chromatin immunoprecipitation assay, inferred by curator [GTRD, ReMap, TRED, TRRUST]; PMID 29126285, 10391682, 27924024, 17202159, 29087512
- CCND1: chromatin immunoprecipitation assay, inferred by curator [GTRD, IntAct_via_DoRothEA, KEGG_via_DoRothEA, ReMap, TFactS_via_DoRothea, TRED, TRRUST]; PMID 22218594, 29126285, 27899662, 21435102, 22313388, 15469392 and 17 more
- AKT1: chromatin immunoprecipitation assay, inferred by curator [ReMap, TRRUST]; PMID 29126285, 29087512, 16007214
- FASN: chromatin immunoprecipitation assay, inferred by curator [GTRD, ReMap, TRED, TRRUST]; PMID 15223310, 29126285, 22313388, 27924024, 16651438, 17202159 and 1 more
- HGF: inferred by curator [TRRUST]; PMID 29087512, 12168776, 23954444
- EHHADH (enoyl-CoA hydratase and 3-hydroxyacyl CoA dehydrogenase): chromatin immunoprecipitation assay, inferred by curator [GTRD, ReMap, TRED]; PMID 29126285, 27924024, 17202159
